TG(20:4(8Z,11Z,14Z,17Z)/24:0/22:6(4Z,7Z,10Z,13Z,16Z,19Z))
Homo sapiens, Harmonizome dataset HMDB Metabolites of Enzymes

Link: http://www.hmdb.ca/metabolites/HMDB55569
Set type: metabolite
Association: protein-metabolite associations by manual literature curation
Measurement: association by literature curation

Genes (34):
- APOA1 (apolipoprotein A1)
- APOA4 (apolipoprotein A4)
- APOA5 (apolipoprotein A5)
- APOB (apolipoprotein B)
- APOC3 (apolipoprotein C3)
- APOE (apolipoprotein E)
- CD36 (CD36 molecule (CD36 blood group))
- CEL (carboxyl ester lipase)
- CES1 (carboxylesterase 1)
- CETP (cholesteryl ester transfer protein)
- CPT1A (carnitine palmitoyltransferase 1A)
- CPT1B (carnitine palmitoyltransferase 1B)
- CPT2 (carnitine palmitoyltransferase 2)
- DGAT1 (diacylglycerol O-acyltransferase 1)
- DGAT2 (diacylglycerol O-acyltransferase 2)
- LIPA (lipase A, lysosomal acid type)
- LIPC (lipase C, hepatic type)
- LIPE (lipase E, hormone sensitive type)
- LIPF (lipase F, gastric type)
- LIPG (lipase G, endothelial type)
- LPL (lipoprotein lipase)
- MGLL (monoglyceride lipase)
- MOGAT1 (monoacylglycerol O-acyltransferase 1)
- MOGAT2 (monoacylglycerol O-acyltransferase 2)
- MOGAT3 (monoacylglycerol O-acyltransferase 3)
- MTTP (microsomal triglyceride transfer protein)
- P4HB (prolyl 4-hydroxylase subunit beta)
- PLB1 (phospholipase B1)
- PNLIP (pancreatic lipase)
- PNLIPRP1 (pancreatic lipase related protein 1)
- PNLIPRP2 (pancreatic lipase related protein 2 (gene/pseudogene))
- PNPLA3 (patatin like domain 3, 1-acylglycerol-3-phosphate O-acyltransferase)
- PNPLA4 (patatin like domain 4, phospholipase and triacylglycerol lipase)
- SLC27A1 (solute carrier family 27 member 1)
